# H3K9me3_Mobilized CD34 Primary Cells

Organism: Homo sapiens
Source: Harmonizome dataset Roadmap Epigenomics Histone Modification Site Profiles
Set type: histone modification site profile
Association: gene-histone modification site profile associations by modification of histone near gene in cell or tissue
Measurement: histone DNA-binding by ChIP-seq

Genes (328):
KRT10-AS1, FRG1, CFAP144P1, IRS4, ZNF280C, PCDHA11, MIR550A1, CCDC178, FUNDC2P2, HOXC12, MIR3689C, TDRG1, SCML2, ROCK1P1, MIR4718, CALY, MIR4277, RPL10, CD300LD-AS1, ADRB1, LOC100130700, MIR4460, TCL1A, CWH43, PAPOLB,
OTUD6A, PLCXD3, PAK3, OR10H4, MIR23C, MIR323B, SNORD115-21, GABRG2, HYMAI, FBLL1, FERD3L, MIR1469, KRTAP12-3, LAMP5, PRSS38, CDKN2A-AS1, SPESP1, KRTAP4-6, PLXNA3, MIR3689D2, NOTO, LOC200726, RBM44, ALDH3B2, FAM50B,
JAKMIP1, OR1L3, MIR4773-1, NDUFA1, PCDHAC2, ATP6AP1, MIR4778, ANGPTL8, KRTAP2-2, L1TD1, TIMM17B, MARK2P9, TARM1, ARHGAP39, FOXO3B, PRR23C, DRD5, KLHL35, SUMO1P3, FAM181A, CHP2, GPR78, NEUROD1, NMBR, ZNF717,
SPAG6, ZNF506, MESTIT1, PCDHB5, PHKA2, SNORD116-29, FAM3A, SMCO1, DBIL5P2, CERS3, VTRNA1-3, GPR50, ZPBP2, MIR4773-2, PQBP1, CDC27, PHF8, PTCHD1, MLNR, LHX8, C1orf87, DIRAS3, ZNF117, POLE4, PEG3,
MIR127, MTNR1B, OR1D2, ANKRD30B, SPMIP5, LRRC55, MBNL3, SLC38A4, NAA11, FZD9, PCDHB1, DCHS2, SNORD116-20, PCSK2, DPPA5, CARTPT, KRT32, PRPS2, MIR4255, AKR1D1, PTPRR, PCAT1, DDI1, WDR44, MIR411,
TACR3, IL1RAPL2, PCDH8, SNORD113-2, ZNF479, MIR300, EGFL6, MIR3689A, LOC643387, ADAD1, ZIM2, SNORA70G, GUSBP10, ELAVL2, OR10H3, DMRTA2, SNORD115-15, NOX5, LINC00485, LOC285484, LOC151174, ZYG11A, MIR668, SLC25A5-AS1, TUBA3C,
NAPSB, IQCF4P, ZNF534, HDGFL1, SGCZ, SLC6A5, OPHN1, OGT, TAF1, MTRNR2L1, MSL3B, GPR101, TSSK1B, SPHKAP, TSHZ2, ANKRD34C, LOC285593, IL36B, AKAIN1, MIR134, GOLGA2P5, ZNF32-AS3, MAB21L2, LOC441601, SNORD116-5,
SRD5A2, PRAMEF12, VN1R2, MAMLD1, ZBTB20-AS1, LOC100506730, HES6, OR6C1, PLCE1, RESP18, HTR2C, PIGA, LOC100129520, DCAF4L2, MIR3689B, MSX2, THBS4, SNX16, MIR485, ZNF98, OR52L1, CCDC166, SNORD115-20, NEFM, OR1C1,
RNF113A, ADGRL4, ART1, NKX6-1, MIR1324, FTMT, ATP13A5, FLJ36000, FTX, ACOT12, TMEM181, AURKC, SYT12, SPACA7, BIRC8, ZIC3, RP2, ARHGAP8, SLC7A14, PAX3, LOC729911, MAP7D2, HRH4, MXRA5, CCNQ,
VAMP7, TM4SF19-DYNLT2B, PCDHB4, LOC494141, THOC2, OR4C6, MIR519B, TM4SF19, MIR376B, GVINP1, ZNF714, ESX1, H2AC2P, SNORD115-48, DCC, MIR218-2, CA10, SNORD116-7, CDIP1, POU5F2, LINC00221, NLRP4, PPP1R2C, KCNE5, ZNF137P,
GLDN, ERVMER34-1, MIR3943, FRMD8P1, BAAT, SFRP1, MIR382, SBF1P1, SLFN12L, CMYA5, CEP15, ATP6AP2, LOC146481, ZNF99, RIMBP2, NOVA1, NOS3, LUZP4, DSC3, COX8C, AMOT, TPTE, ZNF449, SOHLH2, APEX2,
WDR13, SSR4, PRECSIT, FAM153CP, TEX28, TDRD6, TRPC6, ZFP42, MIR572, ELMOD1, BDNF, MIR654, PPP1R2B, TDRD5, OR4D5, ZFR2, MIMT1, CFAP300, OR2T1, STXBP5L, REREP3, MIR663A, PABPC3, GHSR, GNL3L,
TMSB4X, MIR376A1, MIR3689E, MGA, TNFSF11, CYP2C8, ZNF676, GPR158, RACGAP1P1, PTCH1, LINC00472, MIR550B1, TRPA1, KRTAP19-2, MIR615, SNORD115-24, NLRP8, ZNF614, MIR376A2, WNK3, SPRNP1, LOC441455, LOC100288814, HYDIN, NNAT,
NKAPL, HDAC6, TKTL1
